regulation of angiotensin levels in blood
Homo sapiens, Harmonizome dataset GO Biological Process Annotations 2023

Link: http://amigo.geneontology.org/amigo/term/GO_0002002
Set type: biological process
Association: gene-biological process associations from curated gene annotations
Measurement: association by literature curation

Genes (9):
ENPEP ACE CTSZ CPA3 ATP6AP2 REN ACE2 CMA1 CTSG
